Chronic Brucellosis
Homo sapiens, miEAA, HMDD precursor

microRNAs (5):
- hsa-mir-494
- hsa-mir-4649
- hsa-mir-139
- hsa-mir-6069
- hsa-mir-1238
